Organism: Homo sapiens
Source: Enrichr library Rummagene signatures
Set type: gene sets mined from supplementary tables of open-access papers
Resource: https://rummagene.com/

Labelled down (10):
AGPS, CNN2, COL18A1, EXO1, GINS4, HTATIP2, MTIF2, NQO1, SMYD4, TMEM37

Gene set: PMC3145766-pone.0022856.s007.xlsx-Down-reg-overrep-bp-BINGO-Unnamed 63
Study: PMC3145766
